Organism: Canis lupus familiaris
Source: Gene Ontology annotations
Aspect: molecular function
Evidence codes: IBA biological aspect of ancestor; IEA electronic annotation

Genes annotated directly (3):
- POGLUT2 (protein O-glucosyltransferase 2): enables, IEA
- POGLUT3 (protein O-glucosyltransferase 3): enables, IEA
- POGLUT1 (protein O-glucosyltransferase 1): enables, IBA; IEA

Further genes annotated to more specific terms (9):
- ALG5 (ALG5 dolichyl-phosphate beta-glucosyltransferase)
- GYG1 (glycogenin 1)
- GYG2 (glycogenin 2)
- GYS1 (glycogen synthase 1)
- GYS2 (glycogen synthase 2)
- UGCG (UDP-glucose ceramide glucosyltransferase)
- UGGT1 (UDP-glucose glycoprotein glucosyltransferase 1)
- UGGT2 (UDP-glucose glycoprotein glucosyltransferase 2)
- UGT3A2 (UDP glycosyltransferase 3 family, polypeptide A2)

GO term: UDP-glucosyltransferase activity
Catalysis of the transfer of a glucosyl group from UDP-glucose to an acceptor molecule.
Identifier: GO:0035251
Parent terms: is a UDP-glycosyltransferase activity; is a glucosyltransferase activity
Child terms with annotated genes: UDP-glucose:glycoprotein glucosyltransferase activity (2); alpha-1,4-glucan glucosyltransferase (UDP-glucose donor) activity (2); dolichyl-phosphate beta-glucosyltransferase activity (1); ceramide glucosyltransferase activity (1); glycogenin glucosyltransferase activity (2); isoflavone 7-O-glucosyltransferase activity (1)
